Chitin deacetylase-like family (CDA)
Drosophila melanogaster, FlyBase gene groups

Identifier: FBgg0001103
Child terms with annotated genes: Pseudo-chitin deacetylases (PSCDA) (2); Chitin deacetylases (CDAC) (4)

Pseudo-chitin deacetylases (PSCDA) (2):
verm Cda4

Chitin deacetylases (CDAC) (4):
- Cda5 (Chitin deacetylase-like 5)
- Cda9 (Chitin deacetylase-like 9)
- ChLD3 (Chitin and LDLR binding deacetylase 3)
- serp (serpentine)
